GO term: negative regulation of podosome assembly
Species: Mus musculus
Database: Gene Ontology annotations
Description: Any process that stops, prevents or reduces the rate or extent of podosome assembly.
Identifier: GO:0071802
Synonyms: down regulation of podosome assembly; down-regulation of podosome assembly; downregulation of podosome assembly
Parent terms: is a negative regulation of protein-containing complex assembly; is a regulation of podosome assembly; is a negative regulation of plasma membrane bounded cell projection assembly
Regulates: negatively regulates podosome assembly
Aspect: biological process
Evidence codes: IMP mutant phenotype

Genes annotated directly (1):
- Arhgef2 (Rho/Rac guanine nucleotide exchange factor 2): acts upstream of or within, IMP (occurs in fibroblast) PMID:21352810
